# Ruijs-Aalfs syndrome

Organism: Homo sapiens
Source: Rat Genome Database disease ontology annotations
Evidence codes: IAGP association of genotype and phenotype

A syndrome characterized by genomic instability and susceptibility toward early onset hepatocellular carcinoma that has material basis in homozygous or compound heterozygous mutation in SPRTN on 1q42.2.

Genes annotated directly (1):
- SPRTN (SprT-like N-terminal domain): IAGP from ClinVar; IAGP from OMIM

Identifier: DOID:0111264
Synonyms: progeroid features-hepatocellular carcinoma predisposition syndrome; RJALS
Parent terms: is a autosomal recessive disease; is a syndrome; is a progeria; is a hepatocellular carcinoma; is a Genomic Instability; is a Growth Disorders
